Organism: Homo sapiens
Source: Harmonizome

ATM, ATR, ATRIP, CLOCK, WEE1, XPA (PMC2878924__F6; Two models for coupling the circadian clock to the cell cycle/checkpoint response (Pathway Figure Optical Character Recognition, ))
GATA2, GATA4, ROCK1, ROCK2 (PMC2956378__F7; Thrombin-induced ET-1 secretion in RPE is rho/ROCK1/2 dependent (Pathway Figure Optical Character Recognition, ))
BAD, BAX, EEF2, MTOR, RAF1 (PMC3228010__F1; Signaling pathways of sunitinib and sorafenib cardiotoxicity (Pathway Figure Optical Character Recognition, ))
IL16, LTB, RELA, RELB, TNF (PMC2677399__F2; Nuclear Factor KB, Airway Epithelium, and Asthma (Pathway Figure Optical Character Recognition, ))
SDC1, SDC2, SDC3 (PMC2931413__F1; Hermaphroditism in Caenorhabditis nematodes.(A) The Caenorhabditis hermaphrodite gonad (Pathway Figure Optical Character Recognition, ))
CDC45, MRC1, PCNA (PMC2292467__F6; DNA replication and damage checkpoint regulation (Pathway Figure Optical Character Recognition, ))
ATM, ATR, CDC25A, CDC42 (PMC3217196__F1; MicroRNAs in Mutagenesis, Genomic Instability and DNA Repair (Pathway Figure Optical Character Recognition, ))
EGFR, HBEGF, SRC (PMC2756670__F3; Potential mechanisms of estrogen-mediated signaling through estrogen receptor (ESR) and G protein-coupled receptor 30 (GPR30) (Pathway Figure Optical Character Recognition, ))
APC, BRAF, MLH1, MSH2, MSH6 (PMC2819006__F1; Key mechanisms involved in colorectal carcinogenesis (Pathway Figure Optical Character Recognition, ))
IRF3, MAVS, RELA (PMC2778955__F10; Expression of an IKKG Splice Variant Determines IRF3 and Canonical NFKB Pathway Utilization in ssRNA Virus Infection (Pathway Figure Optical Character Recognition, ))
APOB, ATF4, ATF6, PPARA (PMC3238353__F2; Crosstalk between UPR signalling pathways and lipogenesis (Pathway Figure Optical Character Recognition, ))
CD14, MAL, MYD88, TIRAP, TRAF6 (PMC2775047__F1; TLR Mediated Immune Responses in the Urinary Tract (Pathway Figure Optical Character Recognition, ))
CASP3, CASP6, CASP8, FAS, XIAP (PMC1664647__F1; Schematic representation of the Fas pathway used in the mechanistic model (Pathway Figure Optical Character Recognition, ))
EEF2, EEF2K, MTOR (PMC2939232__F10; Acute hyperglycemia rapidly stimulates VEGF mRNA translation in the kidney. Role of angiotensin type 2 receptor (AT2) (Pathway Figure Optical Character Recognition, ))
ERF, SP1, YY1 (PMC1900132__F1; HCMV MIE promoter/enhancer and its cis-acting elements (Pathway Figure Optical Character Recognition, ))
ITK, LAT, MCU, ORAI1 (PMC2861828__F1; Signaling pathway that connects store-operated Ca2+ entry with NFAT-dependent gene transcription in T cells (Pathway Figure Optical Character Recognition, ))
CRY1, FASN, HDAC5, SIRT1 (PMC3249400__F4; AMP-activated protein kinase (AMPK) signaling pathway coordinates cell growth, autophagy, & metabolism (Pathway Figure Optical Character Recognition, ))
AGRP, ARC, MC4R, NPY, TRH (PMC2849853__F5; Regulation of the Hypothalamic Thyrotropin Releasing Hormone (TRH) Neuron by Neuronal and Peripheral Inputs (Pathway Figure Optical Character Recognition, ))
EPO, IL6, PIN1, STAM (PMC2657775__F9; Enrichment of Jak-STAT signaling pathway (Pathway Figure Optical Character Recognition, ))
CXCR4, DOK1, LYN (PMC2815188__F2; This presentation will focus on molecular mechanisms underlying transduction of BCR signals that enforce the antigen unresponsiveness of anergic B cells (Pathway Figure Optical Character Recognition, ))
CYP2C8, CYP3A4, RXRA (PMC2654411__F3; Time-course Comparison of Xenobiotic Activators of CAR and PPARα in Liver (Pathway Figure Optical Character Recognition, ))
BDNF, FOXO3, IGF1, KEAP1, NGF, SIRT1 (PMC2477698__F1; Examples of the molecular mechanisms by which phytochemicals activate hormetic stress response pathways (Pathway Figure Optical Character Recognition, ))
CDK2, PDK1, RHEB, TSC1 (PMC2948329__F2; TSC1/2 integrates multiple signals to control cell growth and proliferation (Pathway Figure Optical Character Recognition, ))
ACE, FOSB, NGF, NGFR (PMC3174756__F6; CDK5 (A) and actin (B) signaling pathway in primary neurons (Pathway Figure Optical Character Recognition, ))
FADD, MYD88, REL (PMC1168613__F1; Comparison of the D (Pathway Figure Optical Character Recognition, ))
ALDH1A1, ALDH1A2, ANXA1, CRABP2, NR4A1 (PMC1852551__F4; Multiple estrogen-regulated steps in the metabolisms of prostaglandin J2 and retinoic acid are implicated in estrogen-dependent growth of human uterine fibroids (Pathway Figure Optical Character Recognition, ))
CD4, CDA, IL7R (PMC19384__F10; A model of thymic differentiation (Pathway Figure Optical Character Recognition, ))
CIT, LDHA, MYC, PDK1, PTEN (PMC2763495__F1; Metabolic pathways of growth and proliferation (Pathway Figure Optical Character Recognition, ))
ABCA1, ABCG8, FAS, STS, SULT2B1 (PMC2603552__F10; Role of oxysterol sulfation in lipid metabolism (Pathway Figure Optical Character Recognition, ))
EGF, EGFR, GRB2, TGFA (PMC109251__F9; Integration of growth factor-, retinoid-, and ECM-derived signaling pathways during normal mucosecretory cell differentiation (Pathway Figure Optical Character Recognition, ))

Collection: PFOCR Pathway Figure Associations 2023
